# FBL

Organism: Homo sapiens
Source: Enrichr library BioPlex 2017
Set type: proteins that physically interact with the named protein or belong to its complex
Resource: http://bioplex.hms.harvard.edu/

Genes (48):
YY1AP1, GXYLT2, SRFBP1, NOP56, ZNF496, RRP9, GTF3C2, NOL8, COPRS, ZNF93, WDR75, PHAX, AHDC1, NEUROG3, ZNF316, BCORL1, UTP15, RIOK1, GTF3C5, RSPRY1, TGS1, ZNF644, NAP1L3, RECQL4, WDR43,
PWP2, ARMCX3, WDR36, RANBP6, TERF2IP, GTF3C1, TRO, C1QBP, PHF10, ZNF430, GTF3C3, PINX1, NOM1, PRMT5, ZFP91, UTP3, RNF19B, RBM23, NAP1L2, NOP58, CHST8, TERF2, ZNF324
